histone deacetylase complex
Drosophila melanogaster, Gene Ontology annotations

A protein complex that possesses histone deacetylase activity.

Identifier: GO:0000118
Synonyms: HDAC complex
Parent terms: is a nuclear protein-containing complex; is a catalytic complex; part of nucleoplasm
Child terms with annotated genes: Swr1 complex (14); NuRD complex (9); Set3 complex (1); Rpd3L-Expanded complex (1); Sin3-type complex (12)
Aspect: cellular component
Evidence codes: IBA biological aspect of ancestor; IDA direct assay; IEA electronic annotation; ISS sequence or structural similarity; TAS traceable author statement

Genes annotated directly (3):
- Sap30 (SIN3-associated polypeptide 30): part of, ISS; IBA
- HDAC1 (Histone deacetylase 1): part of, TAS PMID:12711221; IEA
- MTA1-like (Metastasis associated 1-like): part of, IDA PMID:11281647

Genes annotated directly: part of, IBA (7):
- CG16779 (uncharacterized protein)
- CoRest (CoRest)
- ebi (ebi)
- HDAC11 (Histone deacetylase 11)
- HDAC3 (Histone deacetylase 3)
- HDAC4 (Histone deacetylase 4)
- MBD-like (Methyl-CpG binding domain protein-like)

Further genes annotated to more specific terms (31):
- Arp6 (Actin-related protein 6)
- Bap55 (Brahma associated protein 55kD)
- BigH1 (Histone H1 variant BigH1)
- Brd8 (Bromodomain containing 8)
- Brms1 (BRMS1 transcriptional repressor)
- Caf1-55 (Chromatin assembly factor 1, p55 subunit)
- CDK2AP1 (CDK2-associated protein 1)
- CG14220 (uncharacterized protein)
- CG15356 (uncharacterized protein)
- CG31917 (uncharacterized protein)
- CG3815 (uncharacterized protein)
- CG44774 (uncharacterized protein)
- CG7379 (uncharacterized protein)
- Chd3 (Chd3)
- DMAP1 (DNA methyltransferase 1 associated protein 1)
- dom (domino)
- Gas41 (Gas41)
- Hcf (Host cell factor)
- htk (hat-trick)
- Kdm5 (Lysine demethylase 5)
- MEP-1 (MEP-1)
- Mi-2 (Mi-2)
- MRG15 (MORF-related gene 15)
- MrgBP (MRG/MORF4L binding protein)
- pont (pontin)
- rept (reptin)
- Sap130 (Sin3A-associated protein 130)
- simj (simjang)
- Sin3A (Sin3A)
- upSET (upSET)
- YL-1 (YL-1)
